Organism: Xenopus laevis
Source: Gene Ontology annotations
Aspect: biological process
Evidence codes: IEA electronic annotation; ISS sequence or structural similarity

Genes annotated directly (2):
- syt7.L (synaptotagmin 7 L homeolog): acts upstream of or within, IEA
- trim72.L (tripartite motif containing 72, E3 ubiquitin protein ligase L homeolog): acts upstream of or within, ISS

GO term: plasma membrane repair
The resealing of a cell plasma membrane after cellular wounding due to, for instance, mechanical stress.
Identifier: GO:0001778
Parent terms: is a plasma membrane organization; part of wound healing
